# ventral motor nucleus trigeminal nerve

Organism: Danio rerio
Source: Alliance of Genome Resources curated wild-type expression
Aspect: zebrafish anatomy

Trigeminal motor nucleus that is located at the ventrolateral edge of the lateral longitudinal fascicle.

Genes expressed here (1):
- phox2bb (paired like homeobox 2Bb): (Adult, RNA in situ) PMID:22473338

Identifier: ZFA:0000703
Parent terms: is a trigeminal motor nucleus
